# Nap1l3

Organism: Mus musculus
Source: miEAA, miRTarBase mature

microRNAs (2):
- mmu-miR-19b-3p
- mmu-miR-301b-3p
